Organism: Mus musculus
Source: Enrichr library MGI Mammalian Phenotype 2017
Set type: genes associated with a phenotype

Genes (146):
Mapk14, Enpp2, Fbn1, Fbln1, Epor, Tek, Gipc1, Dock4, Shox2, Fxr1, Pkd1, Meis1, Pofut1, Ppp3r1, Grip1, Noto, Smn1, Med24, Xbp1, Itga7, Chd2, Gdf2, Zfand5, Dll4, Epo,
Gpr4, Smad5, Sox18, Rb1, Lactb2, Qki, Mesp1, Tnfsf4, Tmsb4x, Slc2a10, Mesp2, mt-Co1, Psen1, Tcf7l1, Ncoa6, Foxs1, Cttn, Itgb8, Pdgfb, Sema5a, Snx13, Thbs2, Tnip1, Col3a1, Syk,
Eng, Foxc2, Ptk2, Itgav, Ss18, Mef2c, G6pdx, Myocd, Fbxw7as1, Ntf3, Ngfr, Lox, Nkx2-3, Cdon, Sgpl1, Tiparp, Casp3, Adgra2, Hhex, Reck, Lpar4, Foxo1, Egfl7, Pdgfrb, Has2,
Sos1, Cxcr4, Vezf1, Dicer1, Pros1, Flt1, Rasa1, Slk, Pthlh, Hsd17b7, Setd2, Zfp950, S1pr1, Kat7, Vim, Shc1, Tbx1, Crhr2, Htt, Gfap, Mib1, Hif1a, Efnb2, Brd7, Hras,
Itga5, Slit3, Flna, Lif, Fbxw7, Hira, Tal1, Ttn, Hey2, Jag1, Ptprb, Wnk1, Atoh7, Etv2, Ate1, Vegfa, Per2, Ift27, Ankrd17, Braf, Sgcb, Map3k7, Gna13, Vhl, Ahr,
C1galt1c1, Snap25, Dll1, Lama4, Acvrl1, Crebbp, Mir145a, THUMPD3-AS1, Klf2, Clec1b, Cxcl12, Spp1, Cacna1h, Adam17, Med1, Col4a1, Otulin, Col1a1, Col5a1, Ackr3, Yap1

Set: MP:0001614 abnormal blood vessel morphology
